microRNA set: uroporphyrinogen-III synthase activity (GO:0004852)
Species: Mus musculus
Database: miEAA, GO Annotations indirect mature

microRNAs (1):
mmu-miR-122-5p
